GO term: negative regulation of activin receptor signaling pathway
Species: Macaca mulatta
Database: Gene Ontology annotations
Description: Any process that stops, prevents, or reduces the frequency, rate or extent of the activity of any activin receptor signaling pathway.
Identifier: GO:0032926
Synonyms: down regulation of activin receptor signaling pathway; down-regulation of activin receptor signaling pathway; downregulation of activin receptor signaling pathway; negative regulation of activin receptor signalling pathway
Parent terms: is a regulation of activin receptor signaling pathway; is a negative regulation of transmembrane receptor protein serine/threonine kinase signaling pathway
Regulates: negatively regulates activin receptor signaling pathway
Child terms with annotated genes: negative regulation of nodal signaling pathway (2)
Aspect: biological process
Evidence codes: IBA biological aspect of ancestor; IEA electronic annotation; ISS sequence or structural similarity

Genes annotated directly (3):
- FST (follistatin): involved in, IBA; IEA
- FSTL3 (follistatin like 3): involved in, IBA
- MAGI2 (membrane associated guanylate kinase, WW and PDZ domain containing 2): involved in, ISS

Genes annotated directly: involved in, IEA (11):
- ACVR1 (activin A receptor type 1)
- CER1 (cerberus 1, DAN family BMP antagonist)
- FKBP1A (FKBP prolyl isomerase 1A)
- IGSF1 (immunoglobulin superfamily member 1)
- INHA (inhibin subunit alpha)
- INHBA (inhibin subunit beta A)
- LEMD3 (LEM domain containing 3)
- SKI (SKI proto-oncogene)
- SMAD6 (SMAD family member 6)
- SMAD7 (SMAD family member 7)
- SMURF1 (SMAD specific E3 ubiquitin protein ligase 1)

Further genes annotated to more specific terms (1):
- DACT2 (dishevelled binding antagonist of beta catenin 2)
